# GO0043621 protein self association

Organism: Homo sapiens
Source: miEAA, miRWalk GO mature

microRNAs (51):
hsa-let-7b-5p, hsa-miR-1-3p, hsa-miR-100-5p, hsa-miR-101-3p, hsa-miR-10a-5p, hsa-miR-124-3p, hsa-miR-125a-5p, hsa-miR-125b-5p, hsa-miR-1301-3p, hsa-miR-130a-3p, hsa-miR-146a-5p, hsa-miR-148a-3p, hsa-miR-155-5p, hsa-miR-16-5p, hsa-miR-186-5p, hsa-miR-192-5p, hsa-miR-193b-3p, hsa-miR-199b-5p, hsa-miR-19a-3p, hsa-miR-19b-3p, hsa-miR-20a-5p, hsa-miR-21-5p, hsa-miR-215-5p, hsa-miR-221-3p, hsa-miR-222-3p,
hsa-miR-23b-3p, hsa-miR-24-3p, hsa-miR-26a-5p, hsa-miR-26b-5p, hsa-miR-27b-3p, hsa-miR-29a-3p, hsa-miR-32-5p, hsa-miR-320a-3p, hsa-miR-320c, hsa-miR-324-5p, hsa-miR-335-5p, hsa-miR-33a-5p, hsa-miR-340-5p, hsa-miR-375-3p, hsa-miR-423-5p, hsa-miR-425-3p, hsa-miR-484, hsa-miR-590-3p, hsa-miR-615-3p, hsa-miR-769-3p, hsa-miR-877-3p, hsa-miR-92a-3p, hsa-miR-93-5p, hsa-miR-96-5p, hsa-miR-98-5p,
hsa-miR-99b-5p
